Organism: Homo sapiens
Source: Harmonizome dataset DepMap CRISPR Gene Dependency
Set type: cell line
Association: gene-cell line associations by sensitivity of cell line to gene knockdown
Measurement: relative cell proliferation

Genes (350):
TGIF2LX PLAA UBE2G1 THAP7 C2orf76 USP15 CKAP2 ZNFX1 ACAP2 USP14 MARCHF7 SLN ZCCHC7 YIPF4 C2orf15 OR52M1 ADAMTS10 PELI1 KRT38 HTRA2 CKAP2L ACTR3C ZNF776 OR4S2 EIF1B
ROPN1 DHRS3 ZNF148 STK17A NR2C2 GSTT2B ZC3HC1 EDF1 ATG14 TMTC2 CACNG6 ZNF799 SAXO2 NIT2 OR4B1 SNX5 ZNF587 ZNF782 CHP1 LIPK CAPRIN1 FERMT1 OR51E1 METTL6 TENT4B
TIAL1 NR2C1 CDK5RAP2 RABL6 PPP1CC TRAM1L1 OR2C3 IL18R1 SYT1 LARP7 ERI2 SEPTIN6 OR10AG1 ZNF417 RAB35 PTRH2 XKR3 SNX13 PCDHA4 ARHGAP5 KRTAP22-2 OR52A5 MTMR10 ZNF844 PDHA2
STK38L ZNF133 CATSPER3 ALG5 NPY1R EML4 PIK3R2 MYSM1 WFDC10A CLPB TAS2R10 CRYGB FAM120A ME2 IFT70B MIDN TEX12 KRT81 HYAL4 IRF2 NONO NEMF DDX50 H3C3 ATP6V0A1
HAX1 RALGAPA2 MS4A6A LEPROT PSME3 QTRT2 RPRD1A TRMU DEFB114 DEFB135 H2BC14 RNF180 FAM234A ZIM2 ANXA8L1 TIGD4 ADAP2 NTN4 OR10V1 HSPA13 FAM111B GARIN6 TP63 CRIPT CEP135
ZNF486 IFNA7 PLAU SULT1C3 GRXCR2 CCDC51 DEPDC1 C10orf88 RLN2 SEPTIN10 EIF4E2 MAN1B1 SLC9A1 KLF10 TSR3 LIPM GAGE12H SH3GL3 CDK8 OCIAD1 OR5M9 OR5P3 TAS2R46 ATP6V0E1 SPOPL
SCN3A TMEM135 NUDT10 NAA16 UBD GDI2 H3C6 BLM RBM7 PALS2 CYSLTR2 MGA CCDC110 PHPT1 DEFB131A CDKL3 OR2T6 BTBD7 ST3GAL6 TFG ZNF484 SLC12A6 SLC5A1 ZNF334 MORN2
KRT82 ATP5MK CEP97 OR2H1 OLA1 MSL2 MFAP3 RCN2 CDK17 WDR5B FPGT RPL22L1 ETFRF1 BRK1 SLTM S100A12 PPP5C SEC22A ABCB10 NEK5 SEPTIN12 PRDX4 ZNF625 STEAP2 NEK7
SNAP29 JAML NAP1L4 CTSL EFCAB13 MUC20 AOC3 NUDCD2 SPAG16 KDM1A DDI2 OR6C74 TAPT1 BHLHE23 FZR1 DYNC1LI2 ATP2C2 PFDN4 BTRC BNIP3 ARHGEF33 OR5F1 GMNC NAPSA YME1L1
COCH RALBP1 PRRC2B ANO5 ALG8 ITGA1 COQ9 PCDHA12 DRC11 PCNT FAM227B MPDU1 PFKFB2 CCDC38 SIGLEC7 IQCB1 PEX14 PLCL2 RSRC2 CXCL12 COX16 SLC71A2 EVA1C HNRNPD HNRNPH3
ZNF816 C9orf85 H3C4 OR8H3 BZW2 CFAP70 MRPL44 OR4C13 GPR22 TRPM6 CCP110 MRPL54 PANK2 CD302 IL36R TMEM41B HDGFL3 ADRM1 SMURF1 MATR3 RNF141 MS4A7 DAGLB MTAP HAT1
RNF216 STPG1 RHEBL1 DNAAF4 PIWIL1 LCMT1 KITLG NSUN5 HSF2 HMGN5 ZFP36L2 SMIM7 MTMR2 COL20A1 CEP85 OR2T27 PPM1N NSMCE4A GYPE POLR3D DNAJB7 PCDHA6 PTP4A3 LGALS7B WASHC4
MRPL51 OR4P4 EGFR ARMH2 HOXC13 MARCHF4 COXFA4L2 ACOX1 CNPY1 H4C4 FKBPL DMRTC2 PICK1 CFAP97D1 GOLGA6B TSPAN12 GSDMD CCNC TIMM17A UFSP2 VPS29 TLCD1 COMMD2 POLR2M VSTM5
MRPL40 S100A10 WAPL OR51A7 GLMN EPC1 FLII GCNA MTMR3 CCDC12 SLC19A3 SETD9 IDE PCDHB2 KCNA2 EDARADD TRIM6 MRPL2 SERPINA3 CEACAM7 SLC35B2 NPC1 STARD7 PEX3 DDA1

Gene set: CAL33
Oral Cavity Squamous Cell Carcinoma cell line (Cancer Dependency Map)
Link: https://depmap.org/portal/cell_line/ACH-000518
